tricellular tight junction assembly
Sus scrofa, Gene Ontology annotations

The aggregation, arrangement and bonding together of a set of components to form a tricellular tight junction.

Identifier: GO:1904274
Synonyms: tricellular tight junction formation
Parent terms: is a tight junction assembly
Aspect: biological process
Evidence codes: IBA biological aspect of ancestor; IEA electronic annotation

Genes annotated directly (2):
- ILDR1 (immunoglobulin like domain containing receptor 1): involved in, IEA
- LSR (lipolysis stimulated lipoprotein receptor): involved in, IBA; IEA
